# VINPOCETINE

Organism: Homo sapiens
Source: Probes & Drugs

Targets (28):
- SLC6A3 (solute carrier family 6 member 3): biochemical pActivity 4.68
- PDE1C (phosphodiesterase 1C): inhibitor; biochemical pActivity 4.3
- RORC (RAR related orphan receptor C): biochemical pActivity 4.7
- ALDH1A1 (aldehyde dehydrogenase 1 family member A1): biochemical pActivity 4.4
- PDE1B (phosphodiesterase 1B): biochemical pActivity 4.72
- MAPT (microtubule associated protein tau): biochemical pActivity 4.7
- ADRA2C (adrenoceptor alpha 2C): biochemical pActivity 5.96
- HIF1A (hypoxia inducible factor 1 subunit alpha): biochemical pActivity 5.2
- PMP22 (peripheral myelin protein 22): biochemical pActivity 4.12
- DRD3 (dopamine receptor D3): biochemical pActivity 4.64
- HRH3 (histamine receptor H3): biochemical pActivity 4.75
- HTR2B (5-hydroxytryptamine receptor 2B): cellular pActivity 4.89
- FFP: biochemical pActivity 4.25
- PDE4D (phosphodiesterase 4D): biochemical pActivity 5.06
- PDE1A (phosphodiesterase 1A): biochemical pActivity 4.72
- MEN1 (menin 1): biochemical pActivity 4.65
- NR1I2 (nuclear receptor subfamily 1 group I member 2): biochemical pActivity 4.73
- KMT2A (lysine methyltransferase 2A): biochemical pActivity 4.65
- TGR: biochemical pActivity 4.45
- ADRA2A (adrenoceptor alpha 2A): cellular pActivity 4.72
- BLM (BLM RecQ like helicase): biochemical pActivity 6.1
- LMNA (lamin A/C): biochemical pActivity 4.95
- KDM4E (lysine demethylase 4E): biochemical pActivity 4.4
- CHRM2 (cholinergic receptor muscarinic 2): cellular pActivity 4.89
- ADRA2B (adrenoceptor alpha 2B): biochemical pActivity 5.62
- ADORA1 (adenosine A1 receptor): biochemical pActivity 4.52
- KCNH2 (potassium voltage-gated channel subfamily H member 2): biochemical pActivity 7.34
- SLC6A4 (solute carrier family 6 member 4): biochemical pActivity 5.05
